Transcription factor: ZXDC (ZXD family zinc finger C)
Species: Homo sapiens
Database: ChEA3 tissue library, endocrine glands
Content: genes co-expressed with the factor in samples of this tissue

Co-expressed genes (300):
REV1 CDK13 RANBP2 BLTP1 NPHP4 USP34 VPS8 MON2 CHD7 CFLAR MARF1 SZT2 EPC2 AKAP13 MTR SPEN CHD6 SETBP1 ZNF507 SETD5 POLI USP40 PHF3 ATXN1 PTPRS
ARID1B MDN1 DDX17 KDM4C BPTF NFRKB TENT2 RALGAPA2 HECTD4 FER HERC2 VPS13D SETX SF3B1 N4BP2 ZFYVE9 ERCC6 HECTD1 SNED1 AFF1 PCM1 RELCH DDX60L TRPC4AP PUM2
CPLANE1 THADA HUWE1 SASH1 TBC1D8 EIF4G3 SCAF11 PRDM11 UBR3 BIRC6 MYCBP2 HERC1 FGD6 MAGI1 SECISBP2 DENND11 PLXNA2 ZNF471 DMXL1 ZNF621 RNF144B VPS13C DNAH1 MYO9A POGZ
SMAD4 NKTR FYCO1 MLLT10 ZNF248 MAP3K4 RAPH1 ARHGEF11 UTRN GLUL KDM1B TNS1 PHYKPL TRIM33 GLG1 GOLGB1 UBR2 COL4A3 NR2C2 PFKFB2 MAP3K2 NSD1 EP400 N4BP2L2 ABLIM1
MED13L VPS13A AKAP11 SYNE2 RBL2 PPP6R3 ALMS1 FBXO42 NR3C2 RAPGEF2 ZFC3H1 DIDO1 ZZEF1 DOP1A CMAHP DNAAF9 NFIA HIPK3 SP1 TARBP1 ZNF250 KMT2D NOTCH1 SPG11 KY
CAPN7 CEP192 ADGB RAB11FIP1P1 PTPRM PTPN13 ADGRA3 ITGA9 ZNF518B TRIM2 RREB1 EIF4B RABGAP1 NF1 CYBRD1 TSTD2 WASH5P RP11-677M14.6 PLEKHH1 RCBTB2 SLC20A2 RFTN1 RP11-632K20.7 CDH12P2 PLCG1
FOCAD PAN2 IGF1R ERVW-1 TASOR ARAP2 ZNF740 SLC5A3 CYTH1 ZBTB20 ZBTB44 FAT4 ARHGAP31 USP9X PATJ GOLGA3 CLN5 PRPF8 SETD3 KLHL3 PDE7A ZNF236 SORT1 FBXO15 FMNL3
DICER1 DYRK1A C2CD5 ZYG11B JADE1 RP11-848G14.5 ZNF516 PIKFYVE DOCK1 ARHGEF17 SIK3 NCOR1 MPDZ HEG1 MAML2 ZNF84 OXNAD1 CTNND1 AC124312.1 YBX1P3 PTPRB IFT140 AC003989.4 KIAA1671 RBM33
ITSN2 RTEL1-TNFRSF6B CNOT1 SPTLC3 UVSSA PIAS1 LIMCH1 WDR19 FAM13B CTD-2553L13.7 APBB2 KIAA0825 DOCK5 SYTL3 HSPG2 COL4A4 RNF169 RALGAPB AXIN2 CLASP1 DNAH6 HTT AP3B1 DOCK11 USP25
RP11-98J23.1 TPCN1 UBE2CP1 PTPRJ SHPRH SLC5A9 MRTFB EPB41L5 VWA8 AFDN ZNF407 SESN3 PBRM1 MYO5C TRRAP CHD4 CLIP4 KDM4B ZMIZ1 TACC1 MATR3 TIGD1 LRBA SNX19 EPHA3
FBXL5 CH17-64J14.4 LIFR BICRAL PBX1 STARD13 RUFY3 PHB1P6 FNBP4 ARHGEF7 DDHD1 LRIG1 IFT172 ZNF592 LRIG3 ATRN A2M TRAK1 ZMYM2 ASPG ZNF783 INPP4A APOL4 ECPAS ALPK1
TMTC2 PHIP TRMT9B PIK3C2B WDR72 USP54 WDFY3 KMT2A MACF1 FGFR2 SLC25A36 KLF13 TRAPPC10 TASOR2 SPARCL1 NEBL DDX10P1 B4GALNT2 BCL2 NIPBL AR KLF9 ZNF767P TTC3 GTF3C1
